SPANXA2 (Homo sapiens): relations recorded in curated interaction databases

SPANXA2 interacts with BRCA2 (IntAct/BioGRID) [PMID 28514442, 33961781]; CSAG1 (IntAct) [PMID 32761762]; CSAG2 (IntAct) [PMID 32761762]; CSAG3 (IntAct) [PMID 32761762]; EML2 (IntAct/BioGRID) [PMID 32296183]; GTF2F1 (IntAct/BioGRID) [PMID 28514442, 33961781]; SETBP1 (IntAct/BioGRID) [PMID 25416956, 32296183]; SPANXB1 (BioGRID) [PMID 33961781]; UBB (IntAct/BioGRID) [PMID 28514442, 33961781].